# nhr-67 (Nuclear hormone receptor family member nhr-67)

Organism: Caenorhabditis elegans
Source: TransmiR v3, ChIP-seq

Level 1: binding at a predicted promoter (1):
cel-mir-249
